Organism: Bos taurus
Source: Gene Ontology annotations
Aspect: biological process
Evidence codes: IEA electronic annotation; ISA sequence alignment

Genes annotated directly (4):
- PICALM (phosphatidylinositol binding clathrin assembly protein): involved in, IEA
- APOE (apolipoprotein E): involved in, IEA
- FKBP1A (FKBP prolyl isomerase 1A): involved in, ISA PMID:11341768
- ABCA7 (ATP binding cassette subfamily A member 7): involved in, IEA

Further genes annotated to more specific terms (20):
- GGA3 (golgi associated, gamma adaptin ear containing, ARF binding protein 3)
- RECK (reversion inducing cysteine rich protein with kazal motifs)
- ABCG1 (ATP binding cassette subfamily G member 1)
- RTN4 (reticulon 4)
- TMED10 (transmembrane p24 trafficking protein 10)
- ADAM10 (ADAM metallopeptidase domain 10)
- SLC2A13 (solute carrier family 2 member 13)
- LYN (LYN proto-oncogene, Src family tyrosine kinase)
- RTN2 (reticulon 2)
- EFNA3 (ephrin A3)
- EPHA4 (EPH receptor A4)
- PIN1 (peptidylprolyl cis/trans isomerase, NIMA-interacting 1)
- IGF1 (insulin like growth factor 1)
- CASP3 (caspase 3)
- AGER (advanced glycosylation end-product specific receptor)
- EFNA1 (ephrin A1)
- SORL1 (sortilin related receptor 1)
- ROCK2 (Rho associated coiled-coil containing protein kinase 2)
- DYRK1A (dual specificity tyrosine phosphorylation regulated kinase 1A)
- IFNG (interferon gamma)

GO term: regulation of amyloid precursor protein catabolic process
Any process that modulates the frequency, rate or extent of amyloid precursor protein catabolic process.
Identifier: GO:1902991
Synonyms: regulation of amyloid precursor protein breakdown; regulation of amyloid precursor protein catabolism; regulation of amyloid precursor protein degradation; regulation of APP catabolic process; regulation of APP catabolism
Parent terms: is a regulation of protein metabolic process
Regulates: regulates amyloid precursor protein catabolic process
Child terms with annotated genes: regulation of amyloid-beta formation (19); negative regulation of amyloid precursor protein catabolic process (8); positive regulation of amyloid precursor protein catabolic process (12)
